Relations of Homo sapiens DMXL1 in curated interaction databases, through Pathway Commons

DMXL1 interacts with AGBL4 (BioGRID) [PMID 33961781]; ARL1 (BioGRID) [PMID 35844135]; ATG9A (BioGRID) [PMID 34369648]; ATOH1 (BioGRID) [PMID 27542412]; ATP6V1B1 (IntAct/BioGRID) [PMID 26186194, 28514442, 33961781]; ATP6V1B2 (BioGRID) [PMID 33961781, 35271311]; ATP6V1C2 (IntAct/BioGRID) [PMID 26186194, 28514442, 33961781]; ATP6V1E1 (BioGRID) [PMID 35271311]; ATP6V1F (BioGRID) [PMID 35271311]; ATP6V1G1 (BioGRID) [PMID 33961781, 35271311]; ATP6V1G2 (BioGRID) [PMID 33961781]; ATP6V1H (BioGRID) [PMID 35271311]; BET1 (IntAct/BioGRID) [PMID 29568061]; CALM1 (BioGRID) [PMID 15840729]; CALM2 (BioGRID) [PMID 15840729]; CALM3 (BioGRID) [PMID 15840729]; CCNF (BioGRID) [PMID 36114006]; DCAF4 (BioGRID) [PMID 37689310]; DDOST (BioGRID) [PMID 35271311]; DNAJC7 (BioGRID) [PMID 33957083]; EBAG9 (BioGRID) [PMID 34079125]; GOLGA1 (BioGRID) [PMID 34079125]; H2AC14 (IntAct/BioGRID) [PMID 30021884]; IFITM3 (BioGRID) [PMID 34709727]; LAMP2 (BioGRID) [PMID 34079125].
DMXL1 interacts with LAMTOR1 (BioGRID) [PMID 34079125]; LLGL1 (BioGRID) [PMID 35271311]; NUDCD2 (BioGRID) [PMID 32665550]; OST4 (BioGRID) [PMID 35271311]; PDIA6 (IntAct/BioGRID) [PMID 30021884]; POGZ (IntAct/BioGRID) [PMID 32296183]; PPP4R1L (BioGRID) [PMID 33961781]; RAB11A (BioGRID) [PMID 34079125]; RAB35 (BioGRID) [PMID 34079125]; RAB3B (BioGRID) [PMID 34079125]; RAB4A (BioGRID) [PMID 34079125]; RAB5A (BioGRID) [PMID 34079125]; RAB7A (BioGRID) [PMID 34432599]; RAB9A (BioGRID) [PMID 34079125]; RAP1B (IntAct/BioGRID) [PMID 26496610]; RHOQ (BioGRID) [PMID 31871319]; RNASEH2A (IntAct/BioGRID) [PMID 26496610]; ROGDI (IntAct/BioGRID) [PMID 26186194, 28514442, 33961781, 35271311]; RPN1 (BioGRID) [PMID 35271311]; RPN2 (BioGRID) [PMID 35271311]; RYBP (IntAct/BioGRID) [PMID 34316702]; SLC25A18 (BioGRID) [PMID 33961781]; STK4 (BioGRID) [PMID 35271311]; STT3B (BioGRID) [PMID 35271311]; STX6 (BioGRID) [PMID 34079125].
DMXL1 interacts with STX7 (BioGRID) [PMID 34079125]; TGOLN2 (IntAct/BioGRID) [PMID 29568061, 35696571]; TRIM25 (BioGRID) [PMID 29117863]; VIRMA (BioGRID) [PMID 29507755]; WDR7 (BioGRID) [PMID 35271311]; ZNRD2 (BioGRID) [PMID 33961781].